# B.a

Organism: Caenorhabditis elegans
Source: Alliance of Genome Resources curated wild-type expression

cell, anterior daughter of B cell in male

Genes expressed here (6):
- egl-5 (Homeobox protein egl-5): (Nematoda Life Stage, immunohistochemistry) PMID:10049576
- lin-29 (C2H2-type domain-containing protein;Zinc finger transcription factor lin-29): (Nematoda Life Stage, immunohistochemistry) PMID:9986728
- mig-5 (Segment polarity protein dishevelled homolog mig-5): (Nematoda Life Stage, in situ reporter) PMID:16631156
- lin-17 (Frizzled-4): (Nematoda Life Stage, in situ reporter) PMID:16631156; (Nematoda Life Stage, in situ reporter) PMID:8804313
- vab-3 (Paired box protein 6 homolog): (Nematoda Life Stage, in situ reporter) PMID:18313275
- mab-9 (T-box protein 12): (Nematoda Life Stage, in situ reporter) PMID:10716947

Identifier: WBbt:0006985
Parent terms: is a post-embryonic cell
